Phenotype: mitochondrial rho- mutation frequency: decreased (3-(ethoxycarbonyl)psoralen)
Species: Saccharomyces cerevisiae S288C
Database: Saccharomyces Genome Database phenotype annotations
Parent terms: is a mitochondrial rho- mutation frequency: decreased

Genes whose perturbation gives this phenotype (1):
- PSO2 (DNA cross-link repair protein PSO2): unspecified, classical genetics, UV irradiation PMID:3325742
